Signs and Symptoms, Digestive
Homo sapiens, Harmonizome dataset CTD Gene-Disease Associations

Link: http://ctdbase.org/detail.go?type=disease&acc=MESH:D012817
Set type: disease
Association: gene-disease associations by manual literature curation
Measurement: association by literature curation

Genes (21):
TNF, TGFB1, AGT, CASP3, IL6, BAX, FAS, BCL2, NOS3, KCNH2, STAR, CYP3A4, CCL2, ABCB1, TP53, MMP9, VCAM1, CPT1A, CYCS, VEGFA, PTGS2
